Organism: Homo sapiens
Source: Probes & Drugs

Targets (8):
- ALDH1A1 (aldehyde dehydrogenase 1 family member A1): biochemical pActivity 4.45
- AMPC: biochemical pActivity 4.7
- HPGD (15-hydroxyprostaglandin dehydrogenase): biochemical pActivity 4.65
- HSD17B10 (hydroxysteroid 17-beta dehydrogenase 10): biochemical pActivity 4.9
- IMPA1 (inositol monophosphatase 1): biochemical pActivity 5.0
- KMT2A (lysine methyltransferase 2A): biochemical pActivity 4.55
- MAPT (microtubule associated protein tau): biochemical pActivity 4.92
- MEN1 (menin 1): biochemical pActivity 4.55

Compound: WAY-297853
